Male Sex Determination
Homo sapiens, Enrichr library Elsevier Pathway Collection

Set type: genes taking part in a curated pathway
Resource: http://www.transgene.ru/disease-pathways/

Genes (30):
AMH, CBX2, CITED2, CYP11A1, CYP17A1, DHH, DNMT3L, FGF9, FOXL2, GATA4, HSD3B1, LHX9, NANOS2, NODAL, NR0B1, NR5A1, PTGDS, RSPO1, SIX1, SIX4, SOX9, SP1, SRY, STAR, STRA8,
TDRD1, VNN1, WNT4, WT1, ZFPM2
